Disease: congenital stationary night blindness autosomal dominant 1
Species: Danio rerio
Database: Alliance of Genome Resources disease annotations
Description: A congenital stationary night blindness characterized by autosomal dominant inheritance that has material basis in mutations in the RHO gene on chromosome 3q22.1.
Identifier: DOID:0110862
Synonyms: CSNBAD1; rhodopsin-related congenital stationary night blindness
Parent terms: is a congenital stationary night blindness; is a autosomal dominant disease
Evidence codes: IEA electronic annotation

Associated genes (3):
- exorh (extra-ocular rhodopsin): implicated via orthology, IEA based on RHO (Hsa), Rho (Mmu)
- rho (rhodopsin): implicated via orthology, IEA based on RHO (Hsa), Rho (Mmu)
- rhol (rhodopsin, like): implicated via orthology, IEA based on RHO (Hsa), Rho (Mmu)
